Organism: Homo sapiens
Source: miEAA, GO Annotations indirect mature

microRNAs (13):
- hsa-let-7b-5p
- hsa-miR-26b-5p
- hsa-miR-32-5p
- hsa-miR-335-5p
- hsa-miR-374a-5p
- hsa-miR-4438
- hsa-miR-4537
- hsa-miR-4690-3p
- hsa-miR-5186
- hsa-miR-6746-3p
- hsa-miR-7151-3p
- hsa-miR-92a-3p
- hsa-miR-92b-3p

microRNA set: isomerase activity (GO:0016853)
